Set: inferior temporal gyrus, right, lateral bank of gyrus
Species: Homo sapiens
Database: Harmonizome dataset Allen Brain Atlas Adult Human Brain Tissue Gene Expression Profiles
Set type: tissue
Association: gene-tissue associations by differential expression of gene across tissues
Measurement: gene expression by microarray

High expression (279):
ADTRP, CD244, GMFB, GRIK3, PKD2L1, NPM3, SIRPG, NNT, PID1, LIPH, AARD, ACVR1B, GGA3, LRFN1, TRAPPC6B, CNTN1, RAPGEF4, FEM1B, FRG1BP, LRP1B, AP2B1, OLFML2B, PNMA8A, CHMP4B, ACOX3,
TFRC, ARMCX2, ARRB1, FBXO11, GLT1D1, HDGFL3, BMS1P12, OXCT1, TMOD2, CLASP2, WDR47, RBM18, HS2ST1, COA7, AQP9, SLC22A10, TPO, UBXN2B, GNB1, APC, RNF11, NACC1, RAB27B, SYN2, YAF2,
ACACA, TMX3, AP3M2, LOC728739, ZNF436, TYW2, EEIG2, DNAJC11, PGAM1, PHLPP2, ZNF736, SPINK9, PITPNB, RMI2, KCNH7, JAZF1, BICC1, IL1RAPL2, RPRD1A, TOMM20, AKAP11, ATP9A, MYRIP, UBAP2L, LSP1,
TLN2, ZNF780B, BCAP29, GNAQ, PCDHAC2, MOB4, PANX1, P2RY6, LMBRD2, FBXW11, TTLL10, WASL, LOC100129321, RAB6B, GGN, CYB5R5, RCSD1, MACIR, NPHS1, C12orf42, TMEM170B, PRCC, AUNIP, PIK3AP1, POLR3A,
RNF145, RANBP9, LASP1, ZNF215, PIP4K2B, POMK, PPP3CB, VPS37B, KIAA0513, SPTBN1, GRM8, VPS41, METAP1, IP6K1, STK16, CD52, BASP1, DUSP5P1, TPM3, PPP3R2, LYPD8, SPATA31C1, SV2B, DMXL2, HBZ,
TRUB1, P2RX5, C9orf40, GNPTAB, RPTOR, PPM1K, PSME3IP1, RAB3GAP1, C4orf50, LY86-AS1, RAPH1, SPMIP2, DDI2, ABCC12, ARNT2, NPPA, PCDHB11, LANCL2, RNF6, GUF1, ZNF71, REXO4, THOC7, NOCT, TYRP1,
SOCS2, NAPB, CD177, PHTF2, PSCA, SLC25A52, BSN, GOPC, ARL15, H1-6, SUPT3H, EPB41L4B, DYRK1A, CACNB1, LRRK2, CYTH3, PPP1R9B, PAFAH1B1, NUS1, CLSPN, E2F3, EXOC6, BMAL2, EXD1, NDUFB1,
TCAP, CDC42BPB, HMGA1, PRR14L, PFN3, GYPB, RNA28S5, ACBD7, FREM3, GSPT1, NUMBL, CCL28, STXBP5, TSPYL3, MAGEE1, CASC15, PAK1, ISY1, CDK5R1, SPATC1L, CLSTN2, KREMEN2, YWHAH-AS1, MOCS2, PITPNM3,
PPP1R26, PHF14, SLC25A51P1, PNMA2, UPP2, CSNK2A1, HDIP1, LARS2, USP12, UBE2W, PCDH1, SPRYD3, RCOR2, RPRM, RFPL3S, IQCF3, NRXN1, STARD13, SAMD12, YPEL5, ASTN1, COA8, CTSE, YLPM1, PPP2R5C,
SERPINI1, NWD2, GYPE, GRIN3A, PFN2, PP12613, NADK2, MAPK1, DENND1A, CSPG5, MRPL44, TNR, XYLT1, WDR26, LYZL4, TPPP, UBQLN1, TRNT1, PSMA6, FOXK2, ADNP2, SHANK2, SLC39A10, MET, PPP3R1,
SNAI3-AS1, BTBD1, ALPL, TMEM150C, BFSP1, ADD2, LOC100131826, SYT7, DMD, EML6, SCN3B, GCNT4, COBL, DEMA1, NICN1, LRRC57, UBQLNL, ZNF391, GHRLOS, FOXD4L3, C1R, C7orf57, C16orf46, MRPS10, TTL,
PPP2R2C, SH3RF3, AGBL1, AREG

Low expression (542):
GSDMD, ANG, RBCK1, SNORD14E, TP53INP1, RRAD, FOXF1, PKN1, ZNF20, GBP1, ITPR3, NADSYN1, MAP2K3, SCRN2, KRTAP10-1, TAP1, SNHG7, NOTCH3, IRF2BP2, HSPA1B, CDK4, CDK2AP1, CD40, TCN2, AAAS,
ZC3H12A, PLAT, NAT9, ZBTB7B, GMPR, CARINH, TMCO6, TMCO4, LATS2, CLIC1, C1QTNF1, ASCC2, SNRNP48, GADD45B, BCL6B, SYVN1, CLCN2, PRSS30P, RBM42, LMNA, TMEM150A, SNAPC1, PRMT3, P3H4, PRX,
HMBS, NBR1, P3H1, PLP2, SLC71A2, TRAFD1, PNPLA2, SOAT1, TEAD4, TGM2, PLEKHG4, METTL17, AGPAT4-IT1, TPM2, GOLGA4, LSM14A, UPB1, RCE1, ARID2, REC8, CNNM3, CNBP, SLC35B2, TMBIM4, MBD6,
NFE2L3, SEMA6A, DHRS4L1, ERICH4, PXDC1, CNN2, SCAMP2, SLC39A1, RELT, PPP1R3B, FKBP7, ASPSCR1, HDAC7, SPG21, TMEM39A, TM4SF1, HBEGF, CD163, ITGB5, ZIC1, PELP1, HLA-B, TRIM47, CCDC9B, C11orf52,
AOC3, NAP1L4, ARHGEF19, ITGBL1, GNRH1, PSMC3IP, NBEAL2, C6orf47, LOC401357, CC2D1B, NME8, HLA-C, HLA-H, HNRNPUL1, SFXN2, MTMR11, SMAD9, ZNF2, ZNHIT1, MFAP4, FMO2, GTF2IRD1, AQP6, C19orf18, BUD23,
ATAD2B, TEKT4P2, HIBADH, ZNF24, PARD6G, HYAL2, LARP7, TTC31, LINC01001, HLA-L, HLA-DQA2, HNRNPF, CEP120, SMTN, COX6B2, DENND4C, MDK, TTLL3, FAM221A, SLC66A1, TNPO1, SDF4, C11orf96, ECI1, NSUN2,
ASPN, HLA-F, MYL12A, FRA10AC1, COXFA4L2, ATRAID, CFB, CSDC2, PPP1R13L, PPP1CC, SIKE1, CAPS, SMARCD2, PHKG1, PKN2, ZBTB1, TELO2, GGT2P, AGBL5, RGS16, CPQ, ATOSA, GATAD2A, IST1, SEC61A1,
CASC3, CLN3, MAPKAPK2, AEN, EEF2K, KIF2C, SCAMP4, GALNS, MICA, PHF1, HIC1, CD82, ACO1, TOB1, SHMT1, ACBD3, ELF1, SLC2A1, NGFR, WBP1L, PRIMPOL, CNTROB, TAGLN, GALK1, TEX46,
STC2, UNC119B, ZNF630, FMO3, TXNIP, SRSF3, GIMAP5, UBTD1, LOC100130357, BTG1, BTG2, NEXN, GNPTG, BAZ2A, PIWIL4, LOC646999, TCIRG1, FLNB, CTRL, ZAR1, BTD, NBPF1, WDR49, SLC25A28, SLC38A10,
OSM, ESCO1, RERGL, SIGLEC8, GPX7, CTTN, ALDH18A1, ATF6B, MAN2B1, RPS16, CD69, TMEM214, PLCD4, KHNYN, MGST2, ABHD12, NCSTN, DPP7, RPL19, TPT1-AS1, ACSS2, MCAM, HLA-DPB1, VEGFC, LCAT,
PLA1A, CLEC18B, PDCD4, SLC25A35, KDF1, ACSM3, ADORA2A, DCAF13P3, OMD, CD44, ITIH3, CLDN5, USP3, ANXA2R, DUT, ARAP1, GLIDR, GDF15, L3MBTL2, PDCD4-AS1, BLOC1S5, VGLL3, FUCA2, ARHGEF1, BTF3,
RHNO1, PACSIN2, MYL9, HSD17B10, NT5C, DNMBP, YIPF6, CATSPERT, MAML1, TGFB1I1, ZNF792, RPLP0, SYNGR2, SNHG17, IFRD1, C2orf68, SIX1, TMEM139, ZNF705D, OSBPL2, SLC25A39, BGN, IFIT5, ZSCAN9, MS4A6A,
COL6A2, STXBP4, HLA-DQB2, PIGM, CLEC2B, ACTMAP, CCDC13, FHL5, TTI2, VASP, HEATR6, SRGN, MED25, CCDC142, CPT1B, GGT8P, USP53, NUP205, MIMS2, BRAT1, SLC43A3, PDCL, DRAM2, PCOLCE, TTC17,
AK2, IFNLR1, IRF2, CRTC3, FLVCR1-DT, FZD10-AS1, RPS28, CERS2, CRYL1, ASCC1, ARAF, TM9SF1, GGTLC2, PLAUR, NOC3L, PTCD3, ZFPL1, SHQ1, EMP3, ATOH8, MKS1, TAF6L, PTPMT1, FOS, FRMPD1,
ACTL8, IL37, PROCA1, XBP1, LCA5, SGF29, CTSLP6, SLC46A3, ZBED1, DHX15, ABCD4, FLNC, OMA1, MTM1, SFR1, NUAK2, SMAGP, MST1, RBM3, ECI2, FKBP2, HOMER3, PLOD3, THG1L, MTND4P12,
FAAH, INSR, ILK, PCDHGB3, THAP7-AS1, LZTS2, TMEM222, PGAM2, CNPPD1, YTHDC1, FOXD2, GGT5, WDR91, DENND5A, TMEM220, GPX8, GANAB, ECSCR, FAM114A2, CFAP298, TMEM87A, NSMCE3, FLNA, CHD4, NIBAN3,
NFKBIA, DHRSX, HMSD, PSMB9, CARD6, SLC15A4, ZBTB39, ARL13B, KANSL1, TFF3, ABT1, MANBA, URB1, RPL10, SGCE, CRIP1, TNFAIP3, CYP27C1, TLN1, CROCCP2, MVP, GFOD3P, TRMT61A, ZNF76, CREB3L4,
JMJD6, SYNE3, CDC25A, FZD6, DICER1, MPHOSPH10, TTC4, HIGD2A, RGS1, C1orf162, DEF6, TMED4, NUP210, EEF1A1P24, FOXN1, GCN1, ZFP90, S100A4, OXA1L, IFNAR2, DPF2, EQTN, COMT, ACTA2, FAM13A-AS1,
CDK2AP2, PACS2, ST7-AS1, KCNK17, LOC389834, ORMDL2, TSPAN8, RPE65, GALT, PEX1, EML3, MYO1H, GINS4, KATNA1, RPL14, POFUT2, PRRC1, EFNA1, CPT2, ANKEF1, TMEM35B, TFEB, ANXA5, RCL1, AUH,
DNAJC22, DUSP1, TIE1, SNX29P2, ZNF561, LOC100128288, UVSSA, STT3A, RASL12, PPP1R14B, SMAD5, HLA-DPA1, LAMB2, ECM2, OR8S1, CNTLN, ARID4B, TFG, DNAI1, ETFBKMT, STK38, NOTCH4, WASF2, CSK, CENPQ,
COL1A1, TFPI2, SPATA9, NUP160, ZNF366, MKLN1, RPGR, COL18A1, HVCN1, NES, HLA-E, DRC3, BST1, IL10RB, STAG2, GPBP1L1, NKX2-2, RCC2, BKGD, FOXL1, MC1R, LIMD1, VMO1, ACADVL, MYOM1,
TAGAP, RNH1, ZCWPW1, SLC25A29, DNM2, SPAG8, ZFYVE26, SMG9, SLC3A2, POT1, CXCL2, DDIT3, ZDHHC2, CYP2D7, ABTB2, RPS6KA1, CYTL1
